# synaptic vesicle lumen acidification

Organism: Canis lupus familiaris
Source: Gene Ontology annotations
Aspect: biological process
Evidence codes: IBA biological aspect of ancestor; IEA electronic annotation

The acidification of the synaptic vesicle lumen via transport of protons into the vesicle. The resulting electrochemical gradient powers neurotransmitter loading.

Genes annotated directly (1):
- ATP6V1H (ATPase H+ transporting V1 subunit H): involved in, IBA

Genes annotated directly: involved in, IEA (9):
ATP6V0D1 ATP6V1D ATP6V1F ATP6V0A4 ATP6V1A ATP6V0C ATP6AP1 ATP6AP2 ATP6V1B2

Genes annotated directly: involved in, IBA; IEA (5):
ATP6V1G3, A0A8I3N6N7, ATP6V1G2, A0A8I3PF02, ATP6V1G1

Identifier: GO:0097401
Synonyms: synaptic vesicle lumen pH reduction; synaptic vesicle proton loading
Parent terms: is a establishment of localization in cell; is a neuron cellular homeostasis; is a proton transmembrane transport; part of synaptic vesicle maturation; part of synaptic vesicle cycle
